Lung v1-L2-Club
Homo sapiens, Enrichr library Azimuth 2023

Set type: marker genes of a cell type
Resource: https://azimuth.hubmapconsortium.org/

Genes (9):
C16orf89, CEACAM6, CTSE, CYB5A, DSTN, ELAPOR1, PIGR, SFTPB, WFDC2
